granule cell layer of the DG
Mus musculus, Enrichr library Allen Brain Atlas

Set type: genes expressed above or below the brain average in a brain structure
Resource: http://www.brain-map.org/

Up-regulated or higher (301):
Abi1, Actr3, Add3, Aff4, Ahcyl2, Ak5, Ankrd46, Anxa11, Ap3b1, Arhgap39, Arhgef25, Arid1b, Arrb2, Arsb, Asphd2, Auts2, B4galt4, Bop1, Btbd3, Btbd9, C1ql2, C21ORF91, Ca12, Cacna1h, Camkk1,
Carmil1, Cbfb, Cblb, Cbx5, Ccbe1, Ccdc85a, Cdc23, Cdh9, Cdk12, Cdk4, Chmp2a, Clock, Clstn2, Clvs2, Cnih2, Cog4, Colgalt1, Cpox, Cpsf6, Cpsf7, Cramp1, Crlf1, Cttn, Cxcl12, Cyp7b1,
Cys1, Cyth1, Dab1, Dars1, Dcaf1, Ddx55, Dennd2b, Dhx33, Dnajc17, Dock10, Dscaml1, Dsp, Dyrk1b, Eapp, Edem2, Ehd3, Eif4e3, Elp2, Epha7, Epn2, Ezh1, Fam114a2, Fat4, Fau, Fbxo34,
Fbxo41, Foxk1, Fyco1, Fyn, Gabrr2, Galnt17, Glis3, Gmppa, Gnaq, Gorasp2, Gpc4, Gse1, Gtf2h5, Hcfc1, Hdac1, Hebp1, Hipk1, Hnrnpab, Hnrnpm, Htr4, Ifi204, Il1r1, Il1rap, Ip6k2, Ipo13,
Ippk, Iqgap2, Islr2, Itch, Ivd, Kbtbd7, Kcng3, Elk1, Kcnj6, Kctd3, Kctd4, Kctd6, Kdm2a, KIAA1244, KIAA2022, Kptn, Lct, Lhfpl2, Lin7c, Lingo2, Lman2l, Lonrf3, Lrp1b, Lrrtm4, Lyst,
Map3k2, Map3k4, Mapk3, Maz, Mbd5, Mcm6, Meaf6, Med12l, Med13, Metap1d, Mfap3, Mib1, Mindy3, Mmd2, Morc3, Mpdz, Mri1, Mrps26, Mrps5, Mrtfa, Mta2, Mtmr12, Nadk, Ncor1, Ncor2,
Nfia, Nfix, Nhsl1, Nmt1, Nop58, Nprl3, Nr3c2, Nrg2, Nrp1, Nsa2, Nsd3, Nsun7, Ntf3, Nup188, Orai2, Pa2g4, Pabpc1, Pcdh20, Pcgf6, Pde4dip, Pfn1, Pi16, Pik3cb, Pik3ip1, Pim2,
Pip5k1b, Pitpnm2, Pkia, Plekha2, Ppfia2, Ppp1r10, Ppp1r13b, Ppp6r3, Prdm5, Pkd1, Prox1, Psma1, Psmc3, Psme3, Pygo1, Qrich1, Rack1, Ralgapa2, Rasal2, Rasl10a, Rbm15, Rchy1, Rere, Rfx3, Rhob,
Rlf, Rnf10, Rnf114, Rnf4, Rpl22, Rplp0, Rps10, Rps12, Rps15a, Rps17, Rps7, Rpusd3, Rras2, Rrn3, Safb2, Sdcbp, Sec14l2, Sema5a, Setd2, Setd5, Sfmbt1, Sfswap, Sgsm2, Sh3bp5, Sh3gl1,
Shisa6, Shkbp1, Shprh, Sipa1l2, Sipa1l3, Siral2, Slc39a6, Slc44a5, Slc4a7, Slc6a15, Sltm, Smarca5, Smarcd2, Smoc2, Snrnp40, Snrpd1, Sntg1, Sorbs1, Spink8, Spns2, Sri, Srsf10, St6galnac3, St7, Stim2,
Stox2, Stxbp6, Suz12, Sybu, Syce2, Syt17, Tada1, Tdo2, Tgfb2, Thbs3, Tkfc, Tle1, Tmcc1, Tmed9, Tmem108, Tnfrsf25, Tnr, Tnrc6c, Tomm34, Tpst1, Trpc6, Trps1, Trrap, Tsc2, Txlnb,
Ube2g2, Uhrf2, Upf1, Usp47, Vps13b, Vps13c, Vps26c, Vwa3b, Wdr26, Wipi2, Xpr1, Xrn1, Xrn2, Yipf1, Yme1l1, Zbtb20, Zcchc7, Zfp664, Zfp90, Zfpm2, Zhx1, Zhx2, Zkscan1, Zmym4, ZNF189,
Zranb1

Down-regulated or lower (300):
Igsf21, Slc6a11, Bcl2, Il22ra1, Got1l1, Yars2, St8sia1, Grm3, Hivep1, L1cam, Atp5mf, Entpd3, Minar1, Plcb4, Eif5a2, Apbb3, Clcn5, Dusp10, Pnpo, Nap1l5, Cdyl2, Mag, Dpp10, Itga2b, Hsf4,
Abhd8, Rgs17, Ankfn1, Itga10, Aspa, Cmtm5, Ttc39a, S100b, Tmem185a, Deptor, Mbp, Ethe1, Nsun6, Hes7, Fam20c, Whrn, Ttyh2, Ache, Lrig1, Gjc3, Scamp3, Gpr6, Pik3c2b, Glra1, Nrsn2,
Oprl1, Ncoa7, Arhgap36, Efna5, Eppk1, Lgr5, Th, Pacc1, Gpx3, Kcnt1, Lrrc8a, Sv2c, Pacs2, Plp1, FAM205A, Podxl2, C4ORF33, Pvalb, Glrb, Pdcd11, Hoxd8, Sc5d, Atg16l2, Gpr153, Etfrf1,
Tead4, Insig1, S100a10, Myo10, Fsd1, Gimap8, Kif5a, Septin4, Cdh18, Cdc42ep3, Amy2b, Grb10, Gria4, Cit, Tpbg, Chrm2, Lpin1, Nme5, Hlx, Resp18, Pbx3, Fbxo3, Npc1, Nap1l2, Mgat5,
Abhd4, Coro6, Hcn2, Slc4a2, Ltbp3, Zdhhc9, Spp1, Dct, Adss1, Kctd9, Vwa5b2, Enpp2, Abat, Atp1b3, Plcxd2, Slc17a6, Galr1, Gltp, Fggy, Bcap31, Cacng4, Nsmaf, Atmin, KIAA0930, Rhog,
Sh2d1b1, Dnlz, Ankrd34b, Fbxo2, Jkamp, Ndufa6, Chchd10, Glb1l, Rasgrp2, Bbox1, Myc, Vegfb, Syt2, Cdhr3, Cacna2d2, Tacr3, Lhx5, Ndrg1, Lrrc27, Cadm4, Slc30a9, Scn4b, Nynrin, Hoxc6, FAM127A,
Ret, Utrn, Hspa4l, Mab21l1, Alms1, Grb7, Pigz, Tpra1, Yif1a, TAS2R41, Polk, Hmgb4, Gap43, Fhod3, Mmrn2, Mrpl19, Tfpi, Elmo1, Myh14, Hs6st2, Kank4, Wwox, Elovl1, C16ORF54, Adam23,
Slc7a10, Arhgef15, Sdr39u1, Bend5, Sik3, Enpp6, Cdh7, Nherf2, Tbc1d4, Coro2a, Anapc2, Spata16, Plk3, FAM127C, Impa2, Trim66, Prr18, Arhgef10l, Rnd1, Abcc12, Gabrq, Tmem94, Foxj1, Amotl1, Dennd2c,
Cntn2, Adamts4, Cd99l2, Rcan2, ZNF208, Sorcs1, Cryab, Lrrc49, Slc20a1, Anxa5, Arhgef10, Rasa4, Itgb4, Esrrg, Ntm, Mcf2, Abcb9, Nova1, Plekhh1, Abca2, Mog, Gabra3, Rnase6, Rims2, Adamtsl3,
Mobp, Trpm2, Astn2, Irx3, Slc6a9, Dhrs13, Adamtsl2, Prune2, Gata3, Omg, Qdpr, Fa2h, Cldn11, Arl2, Tshz2, Hhatl, Sema6a, Eml1, Cacng5, SERPINB1, Map2k6, Ankrd2, Slc38a1, Osbpl9, Carmil3,
Stxbp1, Slc12a3, Dlk1, Clec11a, Slc10a7, Gatm, Samd4, Sema3f, Zmpste24, Traf5, Tlx2, Gtf2ird1, Hjurp, Unc5b, Rassf2, Vat1, Vat1l, Blvra, Ehd4, Mapk6, Col16a1, Paip2b, Peg10, Rec8, Tmem163,
mt-Nd3, Gkap1, Gpx5, Mastl, Slbp, Plcd4, Grip2, Apc2, Ppp1r14a, Col11a1, Kazn, Rabif, Ccr6, Dmac2, Jam3, Prr5l, Mest, Col24a1, Litaf, Tppp3, Catsper2, Slc8a3, Tmem63a, Inpp5f, Akap12
